Relations of Homo sapiens H2AZ2 in curated interaction databases, through Pathway Commons

H2AZ2 interacts with ACE (IntAct) [PMID 24502978]; ACOT7 (IntAct) [PMID 24502978]; ACSBG1 (IntAct) [PMID 24502978]; ADARB1 (BioGRID) [PMID 32433965]; AGR2 (BioGRID) [PMID 30575818]; AHCY (BioGRID) [PMID 22863883]; AHSA1 (IntAct) [PMID 24502978]; APP (BioGRID) [PMID 21832049]; ARMC12 (BioGRID) [PMID 30026490]; ARPC1B (BioGRID) [PMID 36380368]; ATAD2 (IntAct) [PMID 24502978]; AURKA (BioGRID) [PMID 32989298]; BRD3 (BioGRID) [PMID 30554943]; BRD4 (BioGRID) [PMID 31239290, 35987950]; BTF3 (BioGRID) [PMID 33644029]; C9orf78 (BioGRID) [PMID 22863883]; CAND1 (IntAct/BioGRID) [PMID 21145461]; CBX1 (IntAct/BioGRID) [PMID 21888893, 26496610]; CCAR1 (BioGRID) [PMID 35831314]; CCND2 (BioGRID) [PMID 27371349]; CCNF (BioGRID) [PMID 33729478]; CD247 (IntAct) [PMID 24502978]; CFLAR (IntAct) [PMID 24502978]; CFTR (IntAct) [PMID 36012204]; CHD4 (BioGRID) [PMID 35831314].
H2AZ2 interacts with CHMP4C (BioGRID) [PMID 31586073]; CLUAP1 (BioGRID) [PMID 29615496]; COQ2 (IntAct/BioGRID) [PMID 29128334]; COX15 (IntAct/BioGRID) [PMID 29128334]; CTBP1 (IntAct) [PMID 31041561]; CUL3 (IntAct/BioGRID) [PMID 21145461]; CUL4A (IntAct/BioGRID) [PMID 21145461]; CUL4B (IntAct/BioGRID) [PMID 21145461]; CUL7 (BioGRID) [PMID 24711643]; DCPS (BioGRID) [PMID 29478914]; DHX9 (IntAct) [PMID 24502978]; DLD (IntAct/BioGRID) [PMID 29128334]; DLST (IntAct/BioGRID) [PMID 29128334]; DNASE1L3 (IntAct) [PMID 24502978]; DNHD1 (IntAct) [PMID 24502978]; DTX3L (BioGRID) [PMID 26479788]; EEF1G (IntAct) [PMID 24502978]; EFTUD2 (BioGRID) [PMID 28515276]; EIF5A (IntAct) [PMID 24502978]; ELAVL1 (BioGRID) [PMID 19322201]; ESR1 (IntAct/BioGRID) [PMID 31527615]; EWSR1 (IntAct/BioGRID) [PMID 24502978, 24999758]; EZH2 (BioGRID) [PMID 36517590]; FANCD2 (BioGRID) [PMID 31180492]; FBXO7 (BioGRID) [PMID 27503909].
H2AZ2 interacts with FH (BioGRID) [PMID 22863883]; FKBP9 (BioGRID) [PMID 22863883]; FN1 (IntAct/BioGRID) [PMID 19738201]; FOLR1 (BioGRID) [PMID 34185411]; G3BP1 (BioGRID) [PMID 26777405]; GABARAP (IntAct) [PMID 20562859]; GRK1 (IntAct/BioGRID) [PMID 25852190]; GSK3A (IntAct/BioGRID) [PMID 30824926]; H2AC7 (BioGRID) [PMID 22939629]; H2BC12L (IntAct/BioGRID) [PMID 30021884]; H2BC18 (IntAct/BioGRID) [PMID 30021884]; H2BC9 (IntAct/BioGRID) [PMID 30021884]; H4C1 (IntAct/BioGRID) [PMID 24502978, 30804502]; H4C11 (IntAct/BioGRID) [PMID 24502978, 30804502]; H4C12 (IntAct/BioGRID) [PMID 24502978, 30804502]; H4C13 (IntAct/BioGRID) [PMID 24502978, 30804502]; H4C14 (IntAct/BioGRID) [PMID 24502978, 30804502]; H4C15 (IntAct/BioGRID) [PMID 24502978, 30804502]; H4C16 (IntAct/BioGRID) [PMID 24502978, 30804502]; H4C2 (IntAct/BioGRID) [PMID 24502978, 30804502]; H4C3 (IntAct/BioGRID) [PMID 24502978, 30804502]; H4C4 (IntAct/BioGRID) [PMID 24502978, 30804502]; H4C5 (IntAct/BioGRID) [PMID 24502978, 30804502]; H4C6 (IntAct/BioGRID) [PMID 24502978, 30804502]; H4C8 (IntAct/BioGRID) [PMID 24502978, 30804502].
H2AZ2 interacts with H4C9 (IntAct/BioGRID) [PMID 24502978, 30804502]; HERC4 (BioGRID) [PMID 22863883]; HEXA (BioGRID) [PMID 22863883]; HEXIM1 (BioGRID) [PMID 29845934]; HK2 (BioGRID) [PMID 22863883]; HNRNPA3 (IntAct) [PMID 24502978]; HNRNPCL2 (IntAct) [PMID 24502978]; HNRNPH1 (IntAct) [PMID 24502978]; HNRNPU (IntAct) [PMID 24502978]; HOOK1 (BioGRID) [PMID 35831314]; HOXA2 (IntAct) [PMID 35016035]; HSP90B1 (BioGRID) [PMID 35831314]; INSIG1 (BioGRID) [PMID 32322062]; INSIG2 (BioGRID) [PMID 32322062]; IQANK1 (IntAct) [PMID 24502978]; JUN (IntAct) [PMID 25609649]; LARP7 (BioGRID) [PMID 29845934]; LGALS9 (BioGRID) [PMID 31995728]; LIN28A (IntAct) [PMID 34816099]; LRPPRC (IntAct) [PMID 24502978]; MACROH2A1 (IntAct) [PMID 24502978]; MAPT (IntAct) [PMID 35063084]; MATR3 (BioGRID) [PMID 35831314]; MCM2 (BioGRID) [PMID 25963833]; MCM5 (BioGRID) [PMID 25963833].
H2AZ2 interacts with MEN1 (BioGRID) [PMID 35850772]; MEPCE (BioGRID) [PMID 29845934]; MORF4L1 (BioGRID) [PMID 17573780]; MORF4L2 (BioGRID) [PMID 17573780]; MRGBP (BioGRID) [PMID 17573780]; MYC (BioGRID) [PMID 35013218, 36424410]; MYCN (BioGRID) [PMID 35013218]; MYLK2 (IntAct/BioGRID) [PMID 31980649]; NACA (BioGRID) [PMID 35831314]; NAP1L1 (IntAct) [PMID 24502978]; NEK4 (IntAct/BioGRID) [PMID 25798074]; NKX2-1 (BioGRID) [PMID 28192407]; NLGN1 (IntAct) [PMID 24502978]; NOLC1 (IntAct) [PMID 24502978]; NPM1 (IntAct/BioGRID) [PMID 24502978, 26496610, 30532072]; NSUN5P2 (IntAct) [PMID 24502978]; NUBP2 (BioGRID) [PMID 22863883]; NUP107 (BioGRID) [PMID 24927568]; NUP205 (IntAct) [PMID 24502978]; OBSL1 (BioGRID) [PMID 24711643]; OPTN (BioGRID) [PMID 33545068]; OVOL2 (BioGRID) [PMID 35896951]; P4HA1 (BioGRID) [PMID 35831314]; PCNA (BioGRID) [PMID 22863883]; PIH1D1 (BioGRID) [PMID 28515276].
H2AZ2 interacts with PKMYT1 (BioGRID) [PMID 35271311]; PLEKHA4 (BioGRID) [PMID 31091453]; PML (BioGRID) [PMID 30532072]; PRKACB (BioGRID) [PMID 34244791]; PRKCB (IntAct/BioGRID) [PMID 31980649]; PRKDC (IntAct) [PMID 24502978]; PRKN (BioGRID) [PMID 32929329, 35509820]; PSMA1 (BioGRID) [PMID 35831314]; PWP2 (IntAct) [PMID 24502978]; RAB1A (IntAct) [PMID 24502978]; RAB5A (IntAct/BioGRID) [PMID 31980649]; RAC1 (BioGRID) [PMID 31871319]; RAC2 (BioGRID) [PMID 31871319]; RAD18 (BioGRID) [PMID 31076518]; RALY (IntAct) [PMID 24502978]; RALYL (IntAct) [PMID 24502978]; RARA (BioGRID) [PMID 26496610, 30532072]; RBM39 (BioGRID) [PMID 28302793]; RBM8A (BioGRID) [PMID 35831314]; RBX1 (BioGRID) [PMID 30349055]; RECQL4 (BioGRID) [PMID 29229926]; RHOBTB1 (BioGRID) [PMID 31871319]; RHOG (BioGRID) [PMID 31871319]; RIC1 (IntAct) [PMID 24502978]; RIOK1 (BioGRID) [PMID 21081503].
H2AZ2 interacts with RNF38 (BioGRID) [PMID 35568845]; RPL27 (BioGRID) [PMID 35831314]; RPN2 (BioGRID) [PMID 36168628]; RPS27A (IntAct) [PMID 24502978]; RUVBL2 (BioGRID) [PMID 35271311]; SF3B3 (IntAct) [PMID 24502978]; SKOR1 (IntAct) [PMID 24502978]; SLC25A5 (IntAct) [PMID 24502978]; SLFN11 (BioGRID) [PMID 33536335, 33863777]; SRP14 (BioGRID) [PMID 35831314]; SRSF1 (BioGRID) [PMID 35831314]; TAF6 (BioGRID) [PMID 35831314]; TAGLN (IntAct) [PMID 32774160]; TM9SF4 (IntAct/BioGRID) [PMID 26496610]; TMF1 (IntAct) [PMID 24502978]; TOMM70 (IntAct) [PMID 36217030]; TPT1 (BioGRID) [PMID 28846114]; TRIM25 (BioGRID) [PMID 29117863]; TRIM67 (BioGRID) [PMID 36215168]; TRNT1 (BioGRID) [PMID 22863883]; TUBG1 (BioGRID) [PMID 23443559]; UBA6 (BioGRID) [PMID 22863883]; UBE2O (BioGRID) [PMID 36273042]; UBQLN2 (BioGRID) [PMID 30442662]; UBR5 (BioGRID) [PMID 33777788].
H2AZ2 interacts with VCP (BioGRID) [PMID 23443559]; VDAC1 (IntAct/BioGRID) [PMID 29128334]; VRK1 (BioGRID) [PMID 28927264]; WWP2 (BioGRID) [PMID 31048545]; XPNPEP1 (BioGRID) [PMID 22863883]; XPOT (BioGRID) [PMID 35831314]; ZRANB1 (BioGRID) [PMID 35944360].
H2AZ2 is affected by double-stranded DNA (IntAct) [PMID 14681455, 24311584].
H2AZ2 is in a complex with H2BC11 (IntAct) [PMID 14681455, 24311584]; H3C1 (IntAct) [PMID 14681455, 24311584]; H3C10 (IntAct) [PMID 14681455, 24311584]; H3C11 (IntAct) [PMID 14681455, 24311584]; H3C12 (IntAct) [PMID 14681455, 24311584]; H3C2 (IntAct) [PMID 14681455, 24311584]; H3C3 (IntAct) [PMID 14681455, 24311584]; H3C4 (IntAct) [PMID 14681455, 24311584]; H3C6 (IntAct) [PMID 14681455, 24311584]; H3C7 (IntAct) [PMID 14681455, 24311584]; H3C8 (IntAct) [PMID 14681455, 24311584]; H4C1 (IntAct) [PMID 14681455, 24311584]; H4C11 (IntAct) [PMID 14681455, 24311584]; H4C12 (IntAct) [PMID 14681455, 24311584]; H4C13 (IntAct) [PMID 14681455, 24311584]; H4C14 (IntAct) [PMID 14681455, 24311584]; H4C15 (IntAct) [PMID 14681455, 24311584]; H4C16 (IntAct) [PMID 14681455, 24311584]; H4C2 (IntAct) [PMID 14681455, 24311584]; H4C3 (IntAct) [PMID 14681455, 24311584]; H4C4 (IntAct) [PMID 14681455, 24311584]; H4C5 (IntAct) [PMID 14681455, 24311584]; H4C6 (IntAct) [PMID 14681455, 24311584]; H4C8 (IntAct) [PMID 14681455, 24311584]; H4C9 (IntAct) [PMID 14681455, 24311584].